Organism: Candida dubliniensis CD36
Source: Gene Ontology annotations
Aspect: molecular function
Evidence codes: IEA electronic annotation

Genes annotated directly (2):
- SPO7: enables, IEA
- SDS22 (type 1 protein phosphatase-activating protein): enables, IEA

Further genes annotated to more specific terms (4):
- CD36_13320 (type 1 protein phosphatase-activating protein YPI1)
- CD36_42730 (uncharacterized protein)
- CD36_72670 (uncharacterized protein)
- CNB1 (calcineurin regulatory subunit B)

GO term: protein phosphatase regulator activity
Binds to and modulates the activity of a protein phosphatase.
Identifier: GO:0019888
Parent terms: is a phosphatase regulator activity
Child terms with annotated genes: protein phosphatase inhibitor activity (2); calcium-dependent protein serine/threonine phosphatase regulator activity (1); protein phosphatase activator activity (1)
